coronary artery disease
Mus musculus, Alliance of Genome Resources disease annotations

An artery disease that is characterized by plaque building up along the inner walls of the arteries of the heart resulting in a narrowing of the arteries and a reduced blood supply to the cardiac muscles.

Identifier: DOID:3393
Synonyms: coronary arteriosclerosis; Coronary Artery Diseases; CORONARY ARTERY DISORDER; Coronary Atherosclerosis; Ischemic Heart Disease; myocardial ischemia
Parent terms: is a artery disease; is a arteriosclerosis; is a Coronary Disease
Child terms with annotated genes: coronary artery vasospasm (1); coronary thrombosis (1); coronary stenosis (29); myocardial infarction (392); intermediate coronary syndrome (23)
Further genes annotated only to more specific terms: 316
Evidence codes: IEA electronic annotation; TAS traceable author statement

Associated genes (197):
- Abca1: implicated via orthology, IEA based on ABCA1 (Hsa)
- Abcc6: implicated via orthology, IEA based on ABCC6 (Hsa)
- Acat2: implicated via orthology, IEA based on ACAT2 (Hsa)
- Acat3: implicated via orthology, IEA based on ACAT2 (Hsa)
- Ace: implicated via orthology, IEA based on ACE (Hsa)
- Acp1: implicated via orthology, IEA based on ACP1 (Hsa)
- Adipoq: marker via orthology, IEA based on ADIPOQ (Hsa) | implicated via orthology, IEA based on ADIPOQ (Hsa)
- Adrb3: implicated via orthology, IEA based on ADRB3 (Hsa)
- Ager (advanced glycosylation end product-specific receptor): marker via orthology, IEA based on AGER (Hsa) | implicated via orthology, IEA based on AGER (Hsa)
- Agtr1a: implicated via orthology, IEA based on AGTR1 (Hsa)
- Agtr1b: implicated via orthology, IEA based on AGTR1 (Hsa)
- Agxt2: implicated via orthology, IEA based on AGXT2 (Hsa)
- Ahsg: implicated via orthology, IEA based on AHSG (Hsa)
- Alox5ap: implicated via orthology, IEA based on ALOX5AP (Hsa)
- Ampd1 (adenosine monophosphate deaminase 1): implicated via orthology, IEA based on AMPD1 (Hsa)
- Aph1b: implicated via orthology, IEA based on APH1B (Hsa)
- Aph1c: implicated via orthology, IEA based on APH1B (Hsa)
- Apoa1: marker via orthology, IEA based on APOA1 (Hsa)
- Apoa2 (apolipoprotein A-II): marker via orthology, IEA based on APOA2 (Hsa)
- Apoa5: implicated via orthology, IEA based on APOA5 (Hsa)
- Apob: implicated via orthology, IEA based on APOB (Hsa)
- Apoc3 (apolipoprotein C-III): implicated via orthology, IEA based on APOC3 (Hsa)
- Apoe: implicated via orthology, IEA based on APOE (Hsa); IEA based on APOE (Hsa), Apoe (Rno)
- Apom: implicated via orthology, IEA based on APOM (Hsa)
- Arhgap31: implicated via orthology, IEA based on ARHGAP31 (Hsa)
- Bche: implicated via orthology, IEA based on BCHE (Hsa)
- Brinp3: implicated via orthology, IEA based on BRINP3 (Hsa)
- Btnl2: implicated via orthology, IEA based on BTNL2 (Hsa)
- Cbs: implicated via orthology, IEA based on CBS (Hsa)
- Ccl12: marker via orthology, IEA based on CCL2 (Hsa)
- Ccl2: marker via orthology, IEA based on CCL2 (Hsa), Ccl2 (Rno)
- Ccl26: marker via orthology, IEA based on CCL26 (Hsa)
- Ccr1: marker via orthology, IEA based on CCR1 (Hsa)
- Ccr1l1: marker via orthology, IEA based on CCR1 (Hsa)
- Ccr2: implicated via orthology, IEA based on CCR2 (Hsa)
- Ccr5: marker via orthology, IEA based on Ccr5 (Rno)
- Cd14: implicated via orthology, IEA based on CD14 (Hsa)
- Cd40lg: implicated via orthology, IEA based on CD40LG (Hsa) | marker via orthology, IEA based on CD40LG (Hsa), Cd40lg (Rno)
- Cdh5 (cadherin 5): marker via orthology, IEA based on CDH5 (Hsa)
- Chi3l1 (chitinase 3 like 1): marker via orthology, IEA based on CHI3L1 (Hsa)
- Clcn6: implicated via orthology, IEA based on CLCN6 (Hsa)
- Clu (clusterin): marker via orthology, IEA based on CLU (Hsa)
- Cpe: implicated via orthology, IEA based on CPE (Hsa)
- Crp: marker via orthology, IEA based on CRP (Hsa)
- Cst3: marker via orthology, IEA based on CST3 (Hsa)
- Cubn: implicated via orthology, IEA based on CUBN (Hsa)
- Cyba: implicated via orthology, IEA based on CYBA (Hsa)
- Cyp2r1: implicated via orthology, IEA based on CYP2R1 (Hsa)
- Dab2ip (disabled 2 interacting protein): implicated via orthology, IEA based on DAB2IP (Hsa)
- Ddah1 (dimethylarginine dimethylaminohydrolase 1): implicated via orthology, IEA based on DDAH1 (Hsa)
- Ece1: implicated via orthology, IEA based on ECE1 (Hsa)
- Edn1: implicated via orthology, IEA based on EDN1 (Hsa); IEA based on Edn1 (Rno) | marker via orthology, IEA based on EDN1 (Hsa)
- Eng: marker via orthology, IEA based on ENG (Hsa)
- Ephx2: implicated via orthology, IEA based on EPHX2 (Hsa)
- Ercc2: implicated via orthology, IEA based on ERCC2 (Hsa)
- Ercc5: marker via orthology, IEA based on ERCC5 (Hsa)
- Esr1 (estrogen receptor 1 (alpha)): implicated via orthology, IEA based on ESR1 (Hsa)
- Esr2: implicated via orthology, IEA based on ESR2 (Hsa)
- F2: implicated via orthology, IEA based on F2 (Hsa)
- F3: marker via orthology, IEA based on F3 (Rno)
- F7: marker via orthology, IEA based on F7 (Hsa)
- Fabp2: implicated via orthology, IEA based on FABP2 (Hsa)
- Fcgr2b: implicated via orthology, IEA based on FCGR2A (Hsa)
- Fcgr3: implicated via orthology, IEA based on FCGR2A (Hsa)
- Fcgr4: implicated via orthology, IEA based on FCGR3A (Hsa)
- Fgb: implicated via orthology, IEA based on FGB (Hsa)
- Fgf2: marker via orthology, IEA based on FGF2 (Hsa)
- Fto: implicated via orthology, IEA based on FTO (Hsa)
- Gck: implicated via orthology, IEA based on GCK (Hsa)
- Gja4: implicated via orthology, IEA based on GJA4 (Hsa)
- Gp6: marker via orthology, IEA based on GP6 (Hsa)
- Gpx1: marker via orthology, IEA based on GPX1 (Hsa)
- Gpx3 (glutathione peroxidase 3): marker via orthology, IEA based on GPX3 (Hsa)
- Gsr: marker via orthology, IEA based on GSR (Hsa)
- Gstm1: implicated via orthology, IEA based on GSTM1 (Hsa)
- Gstm2: implicated via orthology, IEA based on GSTM1 (Hsa)
- Gstm3: implicated via orthology, IEA based on GSTM1 (Hsa)
- Gstm6: implicated via orthology, IEA based on GSTM1 (Hsa)
- Gstt1: implicated via orthology, IEA based on GSTT1 (Hsa)
- Hes6: marker via orthology, IEA based on HES6 (Hsa)
- Hfe: implicated via orthology, IEA based on HFE (Hsa)
- Hgf: marker via orthology, IEA based on HGF (Hsa)
- Hmgcr: implicated via orthology, IEA based on HMGCR (Hsa)
- Hmox1 (heme oxygenase 1): implicated via orthology, IEA based on HMOX1 (Hsa)
- Hnf1a: implicated via orthology, IEA based on HNF1A (Hsa)
- Hnrnpk: implicated via orthology, IEA based on HNRNPK (Hsa)
- Hp: marker via orthology, IEA based on HP (Hsa)
- Hsd11b1: marker via orthology, IEA based on HSD11B1 (Hsa)
- Hspd1: implicated via orthology, IEA based on HSPD1 (Hsa)
- Il10: implicated via orthology, IEA based on IL10 (Hsa) | marker via orthology, IEA based on IL10 (Hsa)
- Il15: marker via orthology, IEA based on IL15 (Hsa)
- Il1b (interleukin 1 beta): marker via orthology, IEA based on IL1B (Hsa)
- Il1rl1: implicated via orthology, IEA based on IL1RL1 (Hsa)
- Il6: marker via orthology, IEA based on IL6 (Hsa)
- Irs1: implicated via orthology, IEA based on IRS1 (Hsa)
- Itga2: implicated via orthology, IEA based on ITGA2 (Hsa)
- Kalrn: implicated via orthology, IEA based on KALRN (Hsa)
- Kcnj8: implicated, TAS (Kcnj8<tm1Sse>) PMID:11984590
- Kif6: implicated via orthology, IEA based on KIF6 (Hsa)
- Kl: implicated via orthology, IEA based on KL (Hsa)
- Ldlr: implicated via orthology, IEA based on LDLR (Hsa)
- Lepr: implicated via orthology, IEA based on LEPR (Hsa)
- Lipc: implicated via orthology, IEA based on LIPC (Hsa)
- Lipg (lipase G, endothelial type): implicated via orthology, IEA based on LIPG (Hsa)
- Lox: implicated via orthology, IEA based on Lox (Rno)
- Lpl: implicated via orthology, IEA based on LPL (Hsa)
- Lrp8: implicated via orthology, IEA based on LRP8 (Hsa)
- Lta: implicated via orthology, IEA based on LTA (Hsa)
- Lum (lumican): implicated via orthology, IEA based on LUM (Hsa)
- Map3k7: marker via orthology, IEA based on MAP3K7 (Hsa)
- Mir126a: marker via orthology, IEA based on MIR126 (Hsa)
- Mir133a-1: marker via orthology, IEA based on MIR133A1 (Hsa)
- Mir145a: marker via orthology, IEA based on MIR145 (Hsa)
- Mir146: implicated via orthology, IEA based on MIR146A (Hsa) | marker via orthology, IEA based on MIR146A (Hsa)
- Mir155: marker via orthology, IEA based on MIR155 (Hsa)
- Mir195a: marker via orthology, IEA based on MIR195 (Hsa)
- Mir196a-2: implicated via orthology, IEA based on MIR196A2 (Hsa)
- Mir1a-2: marker via orthology, IEA based on MIR1-2 (Hsa)
- Mir208a: marker via orthology, IEA based on MIR208A (Hsa)
- Mir214: marker via orthology, IEA based on MIR214 (Hsa)
- Mir223: marker via orthology, IEA based on MIR223 (Hsa)
- Mir30a: marker via orthology, IEA based on MIR30A (Hsa)
- Mir30e: marker via orthology, IEA based on MIR30E (Hsa)
- Mir320: marker via orthology, IEA based on MIR320A (Hsa)
- Mir423: implicated via orthology, IEA based on MIR423 (Hsa) | marker via orthology, IEA based on MIR423 (Hsa)
- Mir499: implicated via orthology, IEA based on MIR499A (Hsa)
- Mlxipl: implicated via orthology, IEA based on MLXIPL (Hsa)
- Mmp12: implicated via orthology, IEA based on MMP12 (Hsa)
- Mmp1a: implicated via orthology, IEA based on MMP1 (Hsa)
- Mmp1b: implicated via orthology, IEA based on MMP1 (Hsa)
- Mmp3 (matrix metallopeptidase 3): implicated via orthology, IEA based on MMP3 (Hsa)
- Mmp9 (matrix metallopeptidase 9): implicated via orthology, IEA based on MMP9 (Hsa) | marker via orthology, IEA based on Mmp9 (Rno)
- Mthfr: implicated via orthology, IEA based on MTHFR (Hsa)
- Mylk: implicated via orthology, IEA based on MYLK (Hsa)
- Nampt: marker via orthology, IEA based on NAMPT (Hsa)
- Ngf: marker via orthology, IEA based on NGF (Hsa)
- Ngfr: marker via orthology, IEA based on NGFR (Hsa)
- Nnmt (nicotinamide N-methyltransferase): marker via orthology, IEA based on NNMT (Hsa)
- Nod2: implicated via orthology, IEA based on NOD2 (Hsa)
- Nos2: marker via orthology, IEA based on NOS2 (Hsa) | implicated via orthology, IEA based on NOS2 (Hsa)
- Nos3: implicated via orthology, IEA based on NOS3 (Hsa)
- Nppa: implicated via orthology, IEA based on NPPA (Hsa)
- Nr1h3: marker via orthology, IEA based on NR1H3 (Hsa)
- Nr3c1: implicated via orthology, IEA based on NR3C1 (Hsa)
- Ogg1: implicated via orthology, IEA based on OGG1 (Hsa)
- Olr1: implicated via orthology, IEA based on OLR1 (Hsa)
- Pappa: marker via orthology, IEA based on PAPPA (Hsa)
- Parl: implicated via orthology, IEA based on PARL (Hsa)
- Pdgfd: implicated via orthology, IEA based on PDGFD (Hsa)
- Pecam1: implicated via orthology, IEA based on PECAM1 (Hsa)
- Pf4: marker via orthology, IEA based on PF4V1 (Hsa)
- Phactr1: implicated via orthology, IEA based on PHACTR1 (Hsa)
- Pla2g7: marker via orthology, IEA based on PLA2G7 (Hsa) | implicated via orthology, IEA based on PLA2G7 (Hsa)
- Pnpla3: implicated via orthology, IEA based on PNPLA3 (Hsa)
- Pon1: implicated via orthology, IEA based on PON1 (Hsa)
- Pon2: implicated via orthology, IEA based on PON2 (Hsa)
- Ppara: implicated via orthology, IEA based on PPARA (Hsa)
- Pparg: marker via orthology, IEA based on PPARG (Hsa)
- Pth: marker via orthology, IEA based on PTH (Hsa)
- Ptpn1: implicated via orthology, IEA based on PTPN1 (Hsa)
- Ptpn22: implicated via orthology, IEA based on PTPN22 (Hsa)
- Ptprd: implicated via orthology, IEA based on PTPRD (Hsa)
- Rbp4: implicated via orthology, IEA based on RBP4 (Hsa) | marker via orthology, IEA based on RBP4 (Hsa)
- Rora: marker via orthology, IEA based on RORA (Hsa)
- Sele: implicated via orthology, IEA based on SELE (Hsa)
- Serpina1a: marker via orthology, IEA based on SERPINA1 (Hsa)
- Serpina1b: marker via orthology, IEA based on SERPINA1 (Hsa)
- Serpina1c: marker via orthology, IEA based on SERPINA1 (Hsa)
- Serpina1d: marker via orthology, IEA based on SERPINA1 (Hsa)
- Serpina1e: marker via orthology, IEA based on SERPINA1 (Hsa)
- Serpine1: implicated via orthology, IEA based on SERPINE1 (Hsa)
- Serpinf2: marker via orthology, IEA based on SERPINF2 (Hsa)
- Slc2a4: marker via orthology, IEA based on SLC2A4 (Hsa)
- Soat2: implicated via orthology, IEA based on SOAT2 (Hsa)
- Sod1: marker via orthology, IEA based on SOD1 (Hsa)
- Sod3: implicated via orthology, IEA based on SOD3 (Hsa)
- Spp1 (secreted phosphoprotein 1): marker via orthology, IEA based on SPP1 (Hsa)
- Srebf1: marker via orthology, IEA based on SREBF1 (Hsa) | implicated via orthology, IEA based on SREBF1 (Hsa)
- Srebf2: marker via orthology, IEA based on SREBF2 (Hsa)
- Tcf21 (transcription factor 21): implicated via orthology, IEA based on TCF21 (Hsa)
- Tek: marker via orthology, IEA based on TEK (Hsa)
- Thbd: marker via orthology, IEA based on THBD (Hsa)
- Tll1: implicated via orthology, IEA based on TLL1 (Hsa)
- Tlr4: implicated via orthology, IEA based on TLR4 (Hsa)
- Tnf: implicated via orthology, IEA based on TNF (Hsa)
- Tnfrsf11b: marker via orthology, IEA based on TNFRSF11B (Hsa)
- Tnfrsf1a: marker via orthology, IEA based on TNFRSF1A (Hsa)
- Tnni3: marker via orthology, IEA based on TNNI3 (Hsa)
- Trp53: implicated via orthology, IEA based on TP53 (Hsa)
- Ttn: marker via orthology, IEA based on TTN (Hsa)
- Vdr: implicated via orthology, IEA based on VDR (Hsa)
- Vegfa: marker via orthology, IEA based on VEGFA (Hsa)
- Vim (vimentin): marker via orthology, IEA based on VIM (Hsa)
- Vtn: marker via orthology, IEA based on VTN (Hsa)
- Wrn: implicated via orthology, IEA based on WRN (Hsa)
- Xrcc1: implicated via orthology, IEA based on XRCC1 (Hsa)
- Xrcc3: implicated via orthology, IEA based on XRCC3 (Hsa)
